# Stromal cells, NA

Organism: Mus musculus
Source: singleCellBase
Tissue: NA

Markers, PMID 31723262 (4):
Col3a1, Col1a1, Col6a2, Dcn

Markers, PMID 31723262 (4):
- Col1a1 (collagen, type I, alpha 1)
- Col3a1 (collagen, type III, alpha 1)
- Col6a2 (collagen, type VI, alpha 2)
- Dcn (decorin)

Markers, PMID 32451497 (1):
Sparc

Markers, PMID 33301708 (2):
Col3a1, Sparc

Papers: Activity of caspase-8 determines plasticity between cell death pathways | Common germline variants of the Human APOE gene modulate melanoma progression and survival | Obesity Shapes Metabolism in the Tumor Microenvironment to Suppress Anti-Tumor Immunity
